anorexia nervosa
Rattus norvegicus, Alliance of Genome Resources disease annotations

An eating disorder characterized by refusal to maintain a healthy body weight, and an obsessive fear of gaining weight due to a distorted self image.

Identifier: DOID:8689
Synonyms: AN; ANON
Parent terms: is a eating disorder
Evidence codes: IEA electronic annotation

Associated genes (4):
- Akap6 (A-kinase anchoring protein 6): implicated via orthology, IEA based on AKAP6 (Hsa)
- Htr4 (5-hydroxytryptamine receptor 4): implicated via orthology, IEA based on Htr4 (Mmu)
- Igfals (insulin-like growth factor binding protein, acid labile subunit): marker via orthology, IEA based on IGFALS (Hsa)
- Nr3c1 (nuclear receptor subfamily 3, group C, member 1): implicated via orthology, IEA based on NR3C1 (Hsa)
